# Mouse 285 CA1

Organism: Mus musculus
Source: Enrichr library Allen Brain Atlas 10x scRNA 2021
Set type: marker genes of a cell type
Resource: https://portal.brain-map.org/

Up-regulated or higher (409):
Arl6, Tbc1d13, Vstm2l, Gm30382, Etf1, Mrps9, Cyfip1, Ndufa3, Plpp6, Rps15a, Thoc2, Pak1ip1, Zdbf2, Ankhd1, Rae1, Ss18l1, Ndn, Slc35d1, Ssb, Ddhd2, Rexo4, Pkn2, Rab3gap1, Socs2, Rnf2,
Lrrn2, Ssrp1, Ckap5, Prr7, Zfp523, Lsm8, Mtln, Cul5, Rasa1, Adgrl2, Arel1, Srp72, Thap12, Mamld1, Rab21, Psma1, Them4, Strap, Slc25a16, Lnpk, C230057M02Rik, Fbxl3, Ccdc148, Auh, Prkcsh,
Rasl11b, Gm27241, Smurf2, Gorasp2, Nol6, Rnf19a, Fndc4, Ezh1, Nup214, Adam11, Wdr35, Plxnc1, Uso1, Brd3os, Zmym2, Fam13c, Fam220a, Atg9a, D630045J12Rik, Klhl23, Brd9, Mbtps1, Sap18, Gfm2, Cbfa2t2,
Mboat2, Ccdc112, Rhot1, Pmm1, Ap3b2, Lsm7, Thsd4, Spink10, Fubp3, Pgam5, Zfp644, Mfap1b, Tmem170b, Zfp281, Cmtm4, Wdr37, Nexmif, Rbl2, Kpna4, Cbll1, Pdlim7, Ccnl2, Vhl, Sh3bp5, Fcho2,
Psme3, Fam171a1, Supt6, Upf1, Cnot6l, Chd4, Wdr1, Gnpat, Dcun1d1, Ankrd13c, Uxs1, Dnajc18, Zc3h12b, D5Ertd579e, Slain2, Tecpr1, Myef2, Rmnd5a, Sp3, Arcn1, Mtmr1, Erh, Fnbp1, Ap5s1, Ccng1,
Pcyt2, Myo9b, Sfmbt1, Smarcd3, Slc6a15, Wscd2, Pds5a, Ctxn2, S100pbp, Ube2a, Smg5, Atp6v1h, Dnal4, Sgce, Bcr, Efna3, Ipo9, Jph1, Zmym3, Cop1, Spcs3, 4833439L19Rik, Eif3e, Slc9a2, Skil,
Usp7, Ptpn2, Cnot12, Ankmy2, Clec16a, Egln2, Apoo, Smim15, Phf12, Xpnpep1, Gm8186, Ccar2, Mrpl10, Dpp8, Gm39469, Yipf5, Nono, Lmtk3, Armcx3, Arhgef25, Kifbp, Gon4l, Cnot10, Gtf2e1, Ogfod2,
Sfswap, Nvl, Ist1, Casd1, Magee1, Dlg3, Carf, Trpc1, Gnptab, Ap1g1, Yme1l1, Nars2, Fgd4, Brap, C730002L08Rik, Chst2, Fkbp1b, Gpr45, Tet2, Snd1, C1qtnf4, Focad, Irf2bpl, Cep20, Snx25,
Rpgrip1l, Fez1, Cpd, Zcchc8, Snx2, Cstf2t, Ap3m2, Mthfsd, Ksr1, Commd8, Ptrhd1, Bzw2, Hebp1, Zfp260, Dbn1, Cttn, Rnf146, Ino80d, Nolc1, Ptpn11, Armc9, Asap2, Pacrg, Zcchc14, Cdk13,
Trub2, Tiprl, Kdm2a, Tlcd2, Edem3, Reps1, Eif4b, Ehmt2, Zfp592, Prdx3, Mindy3, Whr1, Nat14, Gpatch1, Gcc2, Rnf25, Vstm2b, Cops8, Ypel5, Srp68, 1700030K09Rik, Tmem128, Runx2, Dgkd, Map3k2,
Drd5, Hnrnpll, Smarca1, Pigyl, Bcas2, Git1, Riok3, Trim8, Ckmt1, Zswim5, GM26835, Emsy, Ifngr2, Tnpo2, Rnf145, Smim26, Arhgef28, Gm44151, Hdac2, Nxf1, Prelid3a, Mdm4, Ipo11, Nfatc3, Dctn6,
Mgat4a, Mtf2, Kdelr1, Ube2v2, Rab8b, Irs2, Ythdf1, Tmem135, Arhgap12, Tmem214, Fam117b, Ehmt1, U2surp, Ostc, Krr1, Plekhg5, Tada2a, Usp45, Neurl1a, ADSS, Fxyd2, Noazfp, Kmt2d, Rbsn, Gpkow,
Carnmt1, Ar, Dennd5a, Ptpdc1, Tor1b, Gtpbp2, Bloc1s2, Elavl1, Inpp5b, Wwc1, Trpc4ap, Elk4, Cdc40, Mia3, Pdhb, Ccdc106, Trir, Ccdc88c, Fmr1, Mblac2, Zfhx2, Ilf3, Slc39a11, Zfp938, Zng1,
Arrb2, Dnal1, Gm1976, Ddx3y, Hapstr1, Slmap, Rrp7a, Ppp1r37, Pdgfc, Phc2, Tmub2, Leng8, Heatr3, Taf3, Gpr155, Copg2, Sipa1l3, Garem1, Fastk, Ranbp10, Dad1, Safb2, Ide, Cdk8, Slc25a17,
Syngap1, Stard3nl, Susd6, Usp31, Ankfy1, Camkmt, Scfd1, Clptm1, Tbc1d19, Zfp207, Rprd1b, Tyw1, Txlng, Rbm7, Vps26b, Puf60, Tceal5, Parg, Cyld, Abhd17c, Ndufaf2, Cherp, Med24, Angel2, B230217C12Rik,
Praf2, Ppp6r2, Stx17, Rchy1, Trim46, Jarid2, Otud4, Gm9801, Syt5, Klhl22, Armc8, Shisa7, Mon2, Rpl31, Chordc1, Eef1b2, Mpv17l, Entpd6, Snx12, Vcpip1, Rbbp7, Akap13, Spryd7, Rapgef1, Ctdsp2,
Csnk1d, G3bp1, Ireb2, Commd4, Gm14305, Ppp4r4, Vdac3, Pbx2, Micu1

Down-regulated or lower (7):
- Dscam (DS cell adhesion molecule)
- Chrm3 (cholinergic receptor, muscarinic 3, cardiac)
- Ncald (neurocalcin delta)
- Cit (citron)
- Kcnb2 (potassium voltage gated channel, Shab-related subfamily, member 2)
- Spock1 (sparc/osteonectin, cwcv and kazal-like domains proteoglycan 1)
- Satb2 (special AT-rich sequence binding protein 2)
